Organism: Mus musculus
Source: Gene Ontology annotations
Aspect: biological process
Evidence codes: IEA electronic annotation; IEP expression pattern

Genes annotated directly (4):
- Calb1 (calbindin 1): involved in, IEP PMID:18618131
- Foxj1 (forkhead box J1): involved in, IEA
- Lhx1 (LIM homeobox protein 1): involved in, IEA
- Pkd2 (polycystin 2, transient receptor potential cation channel): involved in, IEA

GO term: metanephric part of ureteric bud development
The development of the portion of the ureteric bud tube that contributes to the morphogenesis of the metanephros.
Identifier: GO:0035502
Parent terms: is a tube development; is a animal gross anatomical part developmental process; part of ureteric bud development; part of metanephros morphogenesis
